Mesenchymal Stem cell:Brown Adipose Tissue
Homo sapiens, Enrichr library CellMarker Augmented 2021

Set type: marker genes of a cell type
Resource: http://biocc.hrbmu.edu.cn/CellMarker/

Genes (102):
- SMARCA1 (SNF2 related chromatin remodeling ATPase 1)
- TMEM47 (transmembrane protein 47)
- ALDH7A1 (aldehyde dehydrogenase 7 family member A1)
- DDAH1 (dimethylarginine dimethylaminohydrolase 1)
- FGF12 (fibroblast growth factor 12)
- PRKAA2 (protein kinase AMP-activated catalytic subunit alpha 2)
- ADAMTS9 (ADAM metallopeptidase with thrombospondin type 1 motif 9)
- ADGRL2 (adhesion G protein-coupled receptor L2)
- TLN2 (talin 2)
- CXADR (CXADR cell adhesion molecule)
- ADGRL3 (adhesion G protein-coupled receptor L3)
- COBL (cordon-bleu WH2 repeat protein)
- ID4 (inhibitor of DNA binding 4)
- SLC25A27 (solute carrier family 25 member 27)
- GPC6 (glypican 6)
- CDH2 (cadherin 2)
- PLEKHA5 (pleckstrin homology domain containing A5)
- PROX1 (prospero homeobox 1)
- LIMCH1 (LIM and calponin homology domains 1)
- KALRN (kalirin RhoGEF kinase)
- PARD3B (par-3 family cell polarity regulator beta)
- CPE (carboxypeptidase E)
- ATP1A2 (ATPase Na+/K+ transporting subunit alpha 2)
- PRKG1 (protein kinase cGMP-dependent 1)
- ENAH (ENAH actin regulator)
- PTPRG (protein tyrosine phosphatase receptor type G)
- DST (dystonin)
- PHYHIPL (phytanoyl-CoA 2-hydroxylase interacting protein like)
- CYP39A1 (cytochrome P450 family 39 subfamily A member 1)
- ZNF423 (zinc finger protein 423)
- CGNL1 (cingulin like 1)
- ITSN1 (intersectin 1)
- RAPGEF4 (Rap guanine nucleotide exchange factor 4)
- PTPRD (protein tyrosine phosphatase receptor type D)
- ZNF385B (zinc finger protein 385B)
- PBX1 (PBX homeobox 1)
- EPHA7 (EPH receptor A7)
- CNTFR (ciliary neurotrophic factor receptor)
- CACNA2D1 (calcium voltage-gated channel auxiliary subunit alpha2delta 1)
- AGT (angiotensinogen)
- MID1 (midline 1)
- SORBS2 (sorbin and SH3 domain containing 2)
- FRAS1 (Fraser extracellular matrix complex subunit 1)
- PPP1R9A (protein phosphatase 1 regulatory subunit 9A)
- CADPS2 (calcium dependent secretion activator 2)
- SORBS1 (sorbin and SH3 domain containing 1)
- GAREM1 (GRB2 associated regulator of MAPK1 subtype 1)
- PCDHB15 (protocadherin beta 15)
- CDO1 (cysteine dioxygenase type 1)
- CTNNA3 (catenin alpha 3)
- SEMA6D (semaphorin 6D)
- MPDZ (multiple PDZ domain crumbs cell polarity complex component)
- RNF150 (ring finger protein 150)
- ASXL3 (ASXL transcriptional regulator 3)
- TRIM2 (tripartite motif containing 2)
- TACC2 (transforming acidic coiled-coil containing protein 2)
- NCKAP1 (NCK associated protein 1)
- CAP2 (cyclase associated actin cytoskeleton regulatory protein 2)
- LIFR (LIF receptor subunit alpha)
- EPB41L4B (erythrocyte membrane protein band 4.1 like 4B)
- GUCY1A2 (guanylate cyclase 1 soluble subunit alpha 2)
- PTPN21 (protein tyrosine phosphatase non-receptor type 21)
- FARP1 (FERM, ARH/RhoGEF and pleckstrin domain protein 1)
- ACSS3 (acyl-CoA synthetase short chain family member 3)
- KCNT2 (potassium sodium-activated channel subfamily T member 2)
- SH3D19 (SH3 domain containing 19)
- YAP1 (Yes1 associated transcriptional regulator)
- CSRNP3 (cysteine and serine rich nuclear protein 3)
- DCLK1 (doublecortin like kinase 1)
- PCLO (piccolo presynaptic cytomatrix protein)
- FERMT2 (FERM domain containing kindlin 2)
- HFM1 (helicase for meiosis 1)
- FIGN (fidgetin, microtubule severing factor)
- FLRT3 (fibronectin leucine rich transmembrane protein 3)
- UCP1 (uncoupling protein 1)
- MARK1 (microtubule affinity regulating kinase 1)
- MAGI1 (membrane associated guanylate kinase, WW and PDZ domain containing 1)
- DZIP1 (DAZ interacting zinc finger protein 1)
- FREM1 (FRAS1 related extracellular matrix 1)
- TJP1 (tight junction protein 1)
- MAP1B (microtubule associated protein 1B)
- LGR4 (leucine rich repeat containing G protein-coupled receptor 4)
- ESRRG (estrogen related receptor gamma)
- CDON (cell adhesion associated, oncogene regulated)
- NAV2 (neuron navigator 2)
- FAM13C (family with sequence similarity 13 member C)
- ANK2 (ankyrin 2)
- MAOB (monoamine oxidase B)
- ERBB4 (erb-b2 receptor tyrosine kinase 4)
- AQP4 (aquaporin 4)
- DMD (dystrophin)
- LRP4 (LDL receptor related protein 4)
- DTNA (dystrobrevin alpha)
- USH2A (usherin)
- FRZB (frizzled related protein)
- LRP1B (LDL receptor related protein 1B)
- RUNX1T1 (RUNX1 partner transcriptional co-repressor 1)
- PPARGC1A (PPARG coactivator 1 alpha)
- MAPK4 (mitogen-activated protein kinase 4)
- PCDH20 (protocadherin 20)
- STOX2 (storkhead box 2)
- HSPA12A (heat shock protein family A (Hsp70) member 12A)
